GO term: iron ion transport
Species: Candida tropicalis MYA-3404
Database: Gene Ontology annotations
Description: The directed movement of iron (Fe) ions into, out of or within a cell, or between cells, by means of some agent such as a transporter or pore.
Identifier: GO:0006826
Synonyms: iron transport
Parent terms: is a transition metal ion transport
Child terms with annotated genes: iron import into cell (6); iron ion transmembrane transport (7); iron coordination entity transport (5)
Aspect: biological process
Evidence codes: IEA electronic annotation

Genes annotated directly (3):
- CTRG_03909 (uncharacterized protein): acts upstream of or within, IEA
- FTR1 (high-affinity iron permease): acts upstream of or within, IEA
- FTR2 (Ftr2p): acts upstream of or within, IEA

Further genes annotated to more specific terms (11):
- FLC1 (putative flavin adenine dinucleotide transporter)
- SIT1 (siderophore transporter)
- LSP1 (lipid-binding protein)
- FRP1 (Frp1p)
- CTRG_01953 (uncharacterized protein)
- FRP2 (Frp2p)
- HAP5 (Hap5p)
- VPS34 (phosphatidylinositol 3-kinase)
- MNN2 (Mnn2p)
- CTR1 (high-affinity Cu transporter)
- ZCF20 (Zcf20p)
